# membrane coat

Organism: Xenopus tropicalis
Source: Gene Ontology annotations
Aspect: cellular component
Evidence codes: IEA electronic annotation

Any of several different proteinaceous coats that can associate with membranes. Membrane coats include those formed by clathrin plus an adaptor complex, the COPI and COPII complexes, and possibly others. They are found associated with membranes on many vesicles as well as other membrane features such as pits and perhaps tubules.

Genes annotated directly: part of, IEA (23):
- ap3b2 (adaptor related protein complex 3 subunit beta 2)
- copg1 (COPI coat complex subunit gamma 1)
- ap1s2 (adaptor related protein complex 1 subunit sigma 2)
- ap4b1 (adaptor related protein complex 4 subunit beta 1)
- ap1s1 (adaptor related protein complex 1 subunit sigma 1)
- ap3s1 (adaptor related protein complex 3 subunit sigma 1)
- ap1b1 (adaptor related protein complex 1 subunit beta 1)
- ap3b1 (adaptor related protein complex 3 subunit beta 1)
- copz1 (COPI coat complex subunit zeta 1)
- ap2a1 (adaptor related protein complex 2 subunit alpha 1)
- ap2b1 (adaptor related protein complex 2 subunit beta 1)
- ap2s1 (adaptor related protein complex 2 subunit sigma 1)
- ap3d1 (adaptor related protein complex 3 subunit delta 1)
- copg2 (COPI coat complex subunit gamma 2)
- ap2a2 (adaptor related protein complex 2 subunit alpha 2)
- copa (COPI coat complex subunit alpha)
- copb1 (COPI coat complex subunit beta 1)
- ap1g2 (adaptor related protein complex 1 subunit gamma 2)
- copb2 (COPI coat complex subunit beta 2)
- ap1s3 (adaptor related protein complex 1 subunit sigma 3)
- ap4e1 (adaptor related protein complex 4 subunit epsilon 1)
- ap1g1 (adaptor related protein complex 1 subunit gamma 1)
- ap3s2 (adaptor related protein complex 3 subunit sigma 2)

Further genes annotated to more specific terms (40):
aftph, ap1m1, ap1m2, ap2m1, ap3m2, ap4m1, ap5b1, ap5m1, ap5s1, ap5z1, arcn1, clint1, clta, cltb, cltc, cltcl1, cope, copz2, dipk2a, epn2, epn3, eps15, eps15l1, LOC100491292, necap1,
necap2, sar1a, sar1b, sec13, sec23a, sec23b, sec24a, sec24b, sec24c, sec24d, sec31a, sec31b, slc18a3, ston1, synrg

Identifier: GO:0030117
Parent terms: is a membrane protein complex; part of cytoplasm; part of coated membrane
Child terms with annotated genes: clathrin coat (31); AP-type membrane coat adaptor complex (29); vesicle coat (48)
